microRNA set: Neurilemmoma
Species: Homo sapiens
Database: miEAA, miRWalk Diseases mature

microRNAs (1):
- hsa-miR-7-5p
